Organism: Mus musculus
Source: ChIP-Atlas target genes
Method: ChIP-seq peaks within 1 kb of the transcription start site, averaged over public experiments; at most 1,000 genes are listed

Genes ranked by mean peak score (20):
- Sspn (sarcospan)
- Sumf2 (sulfatase modifying factor 2)
- Proser1 (proline and serine rich 1)
- Nhlrc3 (NHL repeat containing 3)
- Oasl1 (2'-5' oligoadenylate synthetase-like 1)
- Mtln (mitoregulin)
- Rps29 (ribosomal protein S29)
- Btg3 (BTG anti-proliferation factor 3)
- Erdr1x (erythroid differentiation regulator 1 x)
- Zfp982 (zinc finger protein 982)
- Prmt5 (protein arginine N-methyltransferase 5)
- Asmt (acetylserotonin O-methyltransferase)
- Trim7 (tripartite motif-containing 7)
- Pgk1 (phosphoglycerate kinase 1)
- Taf1c (TATA-box binding protein associated factor, RNA polymerase I, C)
- Spag1 (sperm associated antigen 1)
- Ppp1ccb (protein phosphatase 1 catalytic subunit gamma B)
- Ddi2 (DNA-damage inducible protein 2)
- Sfi1 (Sfi1 homolog, spindle assembly associated (yeast))
- Lrriq4 (leucine-rich repeats and IQ motif containing 4)

Factor: Glyr1 (glyoxylate reductase 1 homolog (Arabidopsis))
